Gene list: Palmar fascial fibromatosis M13 DUPUTRYEN
Species: Homo sapiens
Database: Enrichr library UK Biobank GWAS v1
Set type: genes mapped to variants associated with a trait
Resource: https://www.ukbiobank.ac.uk/tag/gwas/

Genes (34):
ANTXR1, ATL1, C12orf75, C8orf34, CFDP1, DMRT2, DUXA, EBF1, EBF2, EIF3E, EPDR1, ERG, FGFR2, ISG20, KDR, LAS1L, LDHAL6B, LPIN1, MAFB, MEOX2, MMP14, NEDD4, PJA2, PRKAR1B, PXN,
RAB31, SFRP2, SRGAP2, TAB2, TMCC2, TMEM177, WNT2, WNT7B, ZBTB40
